Kinase: JAK2 (Janus kinase 2)
Organism: Homo sapiens
Source: KEA3, BioGRID 2021 library
Content: binding partners from BioGRID

Interacting proteins (107):
- GOLPH3 (golgi phosphoprotein 3)
- STAT5A (signal transducer and activator of transcription 5A)
- HSPA8 (heat shock protein family A (Hsp70) member 8)
- STAT3 (signal transducer and activator of transcription 3)
- FGFR1 (fibroblast growth factor receptor 1)
- VAV1 (vav guanine nucleotide exchange factor 1)
- HNRNPL (heterogeneous nuclear ribonucleoprotein L)
- HSFY1 (heat shock transcription factor Y-linked 1)
- PRMT5 (protein arginine methyltransferase 5)
- STAM2 (signal transducing adaptor molecule 2)
- ERBB2 (erb-b2 receptor tyrosine kinase 2)
- GRB10 (growth factor receptor bound protein 10)
- GHR (growth hormone receptor)
- H3-4 (H3.4 histone, cluster member)
- IL2RB (interleukin 2 receptor subunit beta)
- IFNGR2 (interferon gamma receptor 2)
- KIT (KIT proto-oncogene, receptor tyrosine kinase)
- CSK (C-terminal Src kinase)
- EZH2 (enhancer of zeste 2 polycomb repressive complex 2 subunit)
- TUB (TUB bipartite transcription factor)
- PPIA (peptidylprolyl isomerase A)
- SLC2A1 (solute carrier family 2 member 1)
- LDOC1 (LDOC1 regulator of NFKB signaling)
- PTPN6 (protein tyrosine phosphatase non-receptor type 6)
- RAF1 (Raf-1 proto-oncogene, serine/threonine kinase)
- PPP1CC (protein phosphatase 1 catalytic subunit gamma)
- MAP3K5 (mitogen-activated protein kinase kinase kinase 5)
- RCN1 (reticulocalbin 1)
- INSR (insulin receptor)
- LNX1 (ligand of numb-protein X 1)
- ASS1 (argininosuccinate synthase 1)
- IL6ST (interleukin 6 cytokine family signal transducer)
- RBMX (RNA binding motif protein X-linked)
- IKBKG (inhibitor of nuclear factor kappa B kinase regulatory subunit gamma)
- BRCA1 (BRCA1 DNA repair associated)
- SH2B2 (SH2B adaptor protein 2)
- PTK2 (protein tyrosine kinase 2)
- SRC (SRC proto-oncogene, non-receptor tyrosine kinase)
- PIK3R1 (phosphoinositide-3-kinase regulatory subunit 1)
- VHL (von Hippel-Lindau tumor suppressor)
- HSP90AB1 (heat shock protein 90 alpha family class B member 1)
- RNF123 (ring finger protein 123)
- AGTR1 (angiotensin II receptor type 1)
- CSF2RB (colony stimulating factor 2 receptor subunit beta)
- GRB2 (growth factor receptor bound protein 2)
- SKP2 (S-phase kinase associated protein 2)
- CTLA4 (cytotoxic T-lymphocyte associated protein 4)
- PTPN11 (protein tyrosine phosphatase non-receptor type 11)
- HDAC6 (histone deacetylase 6)
- MPL (MPL proto-oncogene, thrombopoietin receptor)
- SH2B1 (SH2B adaptor protein 1)
- STAT1 (signal transducer and activator of transcription 1)
- FYN (FYN proto-oncogene, Src family tyrosine kinase)
- HTR2A (5-hydroxytryptamine receptor 2A)
- CDKN1B (cyclin dependent kinase inhibitor 1B)
- TRAF6 (TNF receptor associated factor 6)
- EMD (emerin)
- PTPN12 (protein tyrosine phosphatase non-receptor type 12)
- IL5RA (interleukin 5 receptor subunit alpha)
- PTAFR (platelet activating factor receptor)
- IGF1R (insulin like growth factor 1 receptor)
- PPP2R1B (protein phosphatase 2 scaffold subunit Abeta)
- PARP9 (poly(ADP-ribose) polymerase family member 9)
- CUL4B (cullin 4B)
- TNFRSF1A (TNF receptor superfamily member 1A)
- DTX3L (deltex E3 ubiquitin ligase 3L)
- JAK3 (Janus kinase 3)
- DNAJA3 (DnaJ heat shock protein family (Hsp40) member A3)
- HES1 (hes family bHLH transcription factor 1)
- HES5 (hes family bHLH transcription factor 5)
- STAM (signal transducing adaptor molecule)
- TSHR (thyroid stimulating hormone receptor)
- IL12RB2 (interleukin 12 receptor subunit beta 2)
- KPNB1 (karyopherin subunit beta 1)
- IL2RG (interleukin 2 receptor subunit gamma)
- CALM1 (calmodulin 1)
- LYN (LYN proto-oncogene, Src family tyrosine kinase)
- EGFR (epidermal growth factor receptor)
- IRS1 (insulin receptor substrate 1)
- PLCG1 (phospholipase C gamma 1)
- HSP90AA1 (heat shock protein 90 alpha family class A member 1)
- ELP2 (elongator acetyltransferase complex subunit 2)
- SHC1 (SHC adaptor protein 1)
- SOCS1 (suppressor of cytokine signaling 1)
- IL4R (interleukin 4 receptor)
- NAP1L1 (nucleosome assembly protein 1 like 1)
- GTF2I (general transcription factor IIi)
- EPOR (erythropoietin receptor)
- PRLR (prolactin receptor)
- ALK (ALK receptor tyrosine kinase)
- H3C14 (H3 clustered histone 14)
- CXCR4 (C-X-C motif chemokine receptor 4)
- CCR5 (C-C motif chemokine receptor 5)
- STAT5B (signal transducer and activator of transcription 5B)
- IFNGR1 (interferon gamma receptor 1)
- CUL4A (cullin 4A)
- PTK2B (protein tyrosine kinase 2 beta)
- SOCS3 (suppressor of cytokine signaling 3)
- ARL11 (ARF like GTPase 11)
- TEC (tec protein tyrosine kinase)
- CBL (Cbl proto-oncogene)
- JAK2 (Janus kinase 2)
- PTPN1 (protein tyrosine phosphatase non-receptor type 1)
- SIRPA (signal regulatory protein alpha)
- UBP1 (upstream binding protein 1)
- ASB2 (ankyrin repeat and SOCS box containing 2)
- ERBB3 (erb-b2 receptor tyrosine kinase 3)
